Phenotype: auxotrophy (homoserine)
Species: Saccharomyces cerevisiae S288C
Database: Saccharomyces Genome Database phenotype annotations
Parent terms: is a auxotrophy

Genes whose perturbation gives this phenotype (3):
- HOM2 (aspartate-semialdehyde dehydrogenase): unspecified, classical genetics PMID:4380684
- HOM3 (aspartate kinase): unspecified, classical genetics PMID:6821505; unspecified, classical genetics PMID:4380684
- HOM6 (homoserine dehydrogenase): unspecified, classical genetics PMID:4380684
